microRNA set: chondrocyte differentiation (GO:0002062)
Species: Homo sapiens
Database: miEAA, GO Annotations indirect mature

microRNAs (507):
hsa-miR-362-3p, hsa-miR-5003-3p, hsa-miR-20b-5p, hsa-miR-4725-3p, hsa-miR-3689a-3p, hsa-miR-4693-3p, hsa-miR-6769b-5p, hsa-miR-1323, hsa-miR-181c-5p, hsa-miR-3609, hsa-miR-1976, hsa-miR-5196-3p, hsa-miR-3064-3p, hsa-miR-933, hsa-miR-3619-3p, hsa-miR-6854-5p, hsa-miR-572, hsa-miR-124-3p, hsa-miR-6796-3p, hsa-miR-30b-3p, hsa-miR-505-3p, hsa-miR-6764-3p, hsa-miR-10a-5p, hsa-miR-216b-5p, hsa-miR-654-5p,
hsa-miR-8059, hsa-let-7e-5p, hsa-miR-6780a-5p, hsa-miR-4727-3p, hsa-miR-6760-5p, hsa-miR-548x-5p, hsa-miR-8052, hsa-miR-6757-3p, hsa-miR-6885-5p, hsa-miR-3688-3p, hsa-miR-3912-5p, hsa-miR-548g-3p, hsa-miR-1197, hsa-miR-485-5p, hsa-miR-6832-5p, hsa-miR-519a-3p, hsa-miR-555, hsa-miR-145-5p, hsa-miR-624-3p, hsa-miR-1247-5p, hsa-miR-135b-5p, hsa-miR-3662, hsa-miR-130b-3p, hsa-miR-1256, hsa-miR-335-5p,
hsa-miR-1277-5p, hsa-miR-3613-3p, hsa-miR-181d-5p, hsa-miR-5697, hsa-miR-154-5p, hsa-miR-3910, hsa-miR-1303, hsa-miR-6789-3p, hsa-miR-30a-3p, hsa-miR-6133, hsa-miR-199b-5p, hsa-miR-4447, hsa-miR-130a-3p, hsa-miR-206, hsa-miR-200c-3p, hsa-miR-136-5p, hsa-miR-4288, hsa-miR-483-5p, hsa-miR-32-5p, hsa-miR-223-5p, hsa-miR-185-5p, hsa-miR-15a-5p, hsa-miR-106a-5p, hsa-miR-892c-5p, hsa-miR-491-5p,
hsa-miR-548x-3p, hsa-miR-548f-5p, hsa-miR-373-3p, hsa-miR-512-3p, hsa-miR-23a-3p, hsa-miR-7515, hsa-miR-1200, hsa-miR-513a-5p, hsa-miR-5698, hsa-miR-199a-5p, hsa-miR-3689c, hsa-miR-215-3p, hsa-miR-6134, hsa-miR-1244, hsa-miR-379-5p, hsa-miR-509-5p, hsa-let-7a-2-3p, hsa-miR-3689b-3p, hsa-miR-8064, hsa-miR-548c-3p, hsa-miR-26a-5p, hsa-miR-744-5p, hsa-miR-93-5p, hsa-miR-539-5p, hsa-miR-4738-3p,
hsa-miR-26b-5p, hsa-miR-140-5p, hsa-miR-4524a-3p, hsa-miR-196b-5p, hsa-miR-548aq-3p, hsa-miR-4729, hsa-miR-548aj-5p, hsa-miR-6887-3p, hsa-miR-15b-5p, hsa-miR-6759-5p, hsa-miR-328-5p, hsa-miR-4418, hsa-miR-3199, hsa-miR-520c-3p, hsa-miR-519e-5p, hsa-miR-6793-5p, hsa-miR-770-5p, hsa-miR-3529-5p, hsa-miR-144-3p, hsa-miR-526b-3p, hsa-miR-4766-5p, hsa-miR-326, hsa-miR-499a-3p, hsa-miR-3666, hsa-miR-1825,
hsa-miR-1304-5p, hsa-miR-548aj-3p, hsa-miR-1-3p, hsa-miR-4644, hsa-miR-493-5p, hsa-miR-100-5p, hsa-miR-590-3p, hsa-miR-3529-3p, hsa-miR-4704-5p, hsa-miR-27a-3p, hsa-miR-331-3p, hsa-miR-6794-5p, hsa-miR-548ah-3p, hsa-miR-1294, hsa-miR-591, hsa-miR-205-5p, hsa-miR-3919, hsa-miR-30c-1-3p, hsa-miR-4722-3p, hsa-miR-329-3p, hsa-miR-129-5p, hsa-miR-629-3p, hsa-miR-548ar-3p, hsa-miR-301a-3p, hsa-miR-195-5p,
hsa-miR-4783-5p, hsa-miR-548g-5p, hsa-miR-574-3p, hsa-miR-3198, hsa-miR-499a-5p, hsa-miR-4651, hsa-miR-5681b, hsa-miR-19a-5p, hsa-miR-6740-5p, hsa-miR-4510, hsa-miR-490-5p, hsa-miR-2052, hsa-miR-627-3p, hsa-miR-432-3p, hsa-miR-155-5p, hsa-miR-4465, hsa-miR-324-3p, hsa-miR-515-5p, hsa-miR-887-5p, hsa-miR-367-3p, hsa-miR-214-3p, hsa-miR-6873-5p, hsa-miR-4728-5p, hsa-miR-590-5p, hsa-miR-122-3p,
hsa-miR-10a-3p, hsa-miR-5004-3p, hsa-miR-4696, hsa-miR-92b-3p, hsa-miR-6829-3p, hsa-miR-98-5p, hsa-miR-5572, hsa-miR-17-5p, hsa-miR-33a-5p, hsa-let-7b-5p, hsa-miR-6857-5p, hsa-miR-6884-3p, hsa-miR-376c-3p, hsa-miR-497-5p, hsa-miR-4707-3p, hsa-miR-4471, hsa-miR-6766-3p, hsa-miR-6847-5p, hsa-miR-6737-5p, hsa-miR-625-5p, hsa-miR-6887-5p, hsa-miR-194-5p, hsa-miR-509-3-5p, hsa-miR-5011-5p, hsa-miR-4309,
hsa-miR-324-5p, hsa-miR-106b-5p, hsa-miR-519d-3p, hsa-miR-6883-5p, hsa-miR-3135b, hsa-miR-3941, hsa-miR-520a-3p, hsa-miR-1231, hsa-miR-1269a, hsa-miR-4668-3p, hsa-miR-580-3p, hsa-miR-6791-3p, hsa-miR-3122, hsa-miR-663a, hsa-miR-425-5p, hsa-miR-543, hsa-miR-4796-3p, hsa-miR-137-3p, hsa-miR-646, hsa-miR-422a, hsa-miR-4775, hsa-miR-4723-5p, hsa-miR-4451, hsa-miR-365a-5p, hsa-miR-6513-5p,
hsa-miR-6769a-5p, hsa-miR-27b-3p, hsa-miR-6812-3p, hsa-miR-320a-3p, hsa-miR-431-5p, hsa-miR-3143, hsa-miR-330-5p, hsa-miR-4664-5p, hsa-miR-148b-3p, hsa-miR-4306, hsa-let-7c-3p, hsa-miR-4310, hsa-miR-1245b-3p, hsa-miR-6824-3p, hsa-miR-6756-5p, hsa-miR-1289, hsa-miR-4776-5p, hsa-miR-3918, hsa-miR-4712-5p, hsa-miR-21-5p, hsa-miR-96-5p, hsa-miR-891a-3p, hsa-miR-767-3p, hsa-miR-6130, hsa-miR-363-3p,
hsa-miR-6867-5p, hsa-miR-4764-5p, hsa-miR-6810-3p, hsa-miR-1468-3p, hsa-miR-450b-5p, hsa-miR-3127-5p, hsa-miR-5195-3p, hsa-let-7i-5p, hsa-miR-4262, hsa-miR-101-3p, hsa-miR-4295, hsa-miR-222-5p, hsa-miR-6129, hsa-miR-3652, hsa-miR-3140-5p, hsa-miR-7111-5p, hsa-miR-3672, hsa-miR-4260, hsa-miR-500b-3p, hsa-miR-6893-3p, hsa-miR-1227-3p, hsa-miR-219a-5p, hsa-miR-4691-5p, hsa-miR-519c-3p, hsa-miR-4463,
hsa-miR-3153, hsa-miR-541-3p, hsa-miR-24-3p, hsa-miR-4258, hsa-miR-545-5p, hsa-miR-342-5p, hsa-miR-495-3p, hsa-miR-6795-5p, hsa-miR-4428, hsa-miR-1246, hsa-miR-19a-3p, hsa-miR-4677-3p, hsa-miR-4294, hsa-miR-3926, hsa-miR-3185, hsa-miR-4518, hsa-miR-4450, hsa-miR-30d-3p, hsa-miR-34a-5p, hsa-miR-6825-5p, hsa-miR-16-5p, hsa-miR-8085, hsa-miR-122-5p, hsa-miR-216a-3p, hsa-miR-3924,
hsa-miR-335-3p, hsa-miR-548am-3p, hsa-miR-302e, hsa-miR-142-3p, hsa-miR-6747-5p, hsa-miR-148a-3p, hsa-miR-524-5p, hsa-miR-1297, hsa-miR-152-3p, hsa-miR-125b-5p, hsa-miR-3978, hsa-miR-6864-3p, hsa-miR-4756-3p, hsa-miR-574-5p, hsa-miR-508-3p, hsa-miR-506-5p, hsa-miR-192-5p, hsa-miR-450a-1-3p, hsa-miR-6779-5p, hsa-miR-6747-3p, hsa-miR-4804-3p, hsa-miR-370-3p, hsa-miR-3614-3p, hsa-miR-8055, hsa-miR-648,
hsa-miR-6805-3p, hsa-miR-215-5p, hsa-miR-6748-3p, hsa-miR-4716-3p, hsa-miR-4472, hsa-miR-1247-3p, hsa-miR-16-1-3p, hsa-miR-6819-5p, hsa-miR-548s, hsa-miR-101-5p, hsa-miR-603, hsa-miR-4261, hsa-miR-29b-3p, hsa-miR-6127, hsa-miR-204-5p, hsa-miR-33b-3p, hsa-miR-6727-3p, hsa-miR-6758-5p, hsa-miR-4324, hsa-miR-520e-3p, hsa-miR-511-3p, hsa-miR-6785-5p, hsa-miR-4793-5p, hsa-miR-664a-3p, hsa-miR-196a-5p,
hsa-miR-5691, hsa-miR-3191-5p, hsa-miR-6739-5p, hsa-miR-4803, hsa-miR-7157-5p, hsa-miR-3194-3p, hsa-miR-544b, hsa-miR-4650-3p, hsa-miR-548j-3p, hsa-let-7c-5p, hsa-miR-338-5p, hsa-miR-4263, hsa-miR-301b-3p, hsa-miR-548n, hsa-let-7d-5p, hsa-miR-1228-3p, hsa-miR-208a-3p, hsa-miR-6869-5p, hsa-miR-107, hsa-miR-20a-5p, hsa-miR-6830-3p, hsa-miR-30e-3p, hsa-miR-193b-5p, hsa-miR-613, hsa-miR-7844-5p,
hsa-miR-4747-5p, hsa-miR-605-3p, hsa-miR-4438, hsa-miR-6731-5p, hsa-miR-92a-2-5p, hsa-miR-4782-3p, hsa-miR-105-5p, hsa-miR-518c-5p, hsa-miR-3714, hsa-miR-374a-3p, hsa-miR-374a-5p, hsa-miR-4458, hsa-miR-520b-3p, hsa-miR-4430, hsa-miR-632, hsa-miR-506-3p, hsa-miR-4445-5p, hsa-miR-6778-3p, hsa-miR-6876-3p, hsa-miR-6733-5p, hsa-miR-592, hsa-miR-365b-5p, hsa-miR-146a-5p, hsa-miR-190a-3p, hsa-miR-149-3p,
hsa-miR-5196-5p, hsa-miR-6801-3p, hsa-miR-202-3p, hsa-let-7g-3p, hsa-miR-376a-5p, hsa-miR-29b-1-5p, hsa-miR-6788-5p, hsa-miR-4279, hsa-miR-92a-3p, hsa-miR-6812-5p, hsa-miR-454-3p, hsa-miR-2355-5p, hsa-miR-302d-3p, hsa-miR-132-3p, hsa-miR-7109-5p, hsa-miR-30c-2-3p, hsa-miR-302c-3p, hsa-miR-5093, hsa-miR-3913-5p, hsa-miR-3202, hsa-miR-106b-3p, hsa-miR-1266-5p, hsa-miR-302a-3p, hsa-miR-520d-3p, hsa-miR-4517,
hsa-miR-6856-5p, hsa-miR-138-5p, hsa-miR-181b-5p, hsa-miR-6780b-5p, hsa-miR-8485, hsa-miR-128-3p, hsa-miR-223-3p, hsa-miR-760, hsa-miR-7705, hsa-miR-490-3p, hsa-miR-6878-5p, hsa-miR-6792-3p, hsa-miR-605-5p, hsa-miR-4501, hsa-miR-211-5p, hsa-miR-548ah-5p, hsa-miR-548ae-3p, hsa-miR-660-3p, hsa-miR-5693, hsa-miR-3175, hsa-miR-1252-3p, hsa-miR-7155-5p, hsa-miR-4787-5p, hsa-miR-19b-2-5p, hsa-miR-339-5p,
hsa-miR-651-3p, hsa-let-7g-5p, hsa-miR-3152-3p, hsa-miR-519b-3p, hsa-miR-675-5p, hsa-miR-6502-3p, hsa-miR-5571-5p, hsa-miR-6870-5p, hsa-miR-562, hsa-miR-4257, hsa-miR-23b-3p, hsa-miR-411-5p, hsa-miR-6748-5p, hsa-miR-372-3p, hsa-miR-4720-3p, hsa-miR-7850-5p, hsa-miR-597-5p, hsa-miR-608, hsa-miR-136-3p, hsa-miR-633, hsa-miR-626, hsa-miR-3681-3p, hsa-miR-6766-5p, hsa-miR-302b-3p, hsa-miR-7151-3p,
hsa-miR-4271, hsa-miR-5580-3p, hsa-miR-4500, hsa-miR-2861, hsa-let-7f-5p, hsa-miR-4512, hsa-miR-4668-5p, hsa-let-7a-5p, hsa-miR-576-5p, hsa-miR-6770-5p, hsa-miR-181a-5p, hsa-miR-17-3p, hsa-miR-3134, hsa-miR-451a, hsa-miR-9-5p, hsa-miR-33b-5p, hsa-miR-4799-5p, hsa-miR-19b-3p, hsa-miR-99a-5p, hsa-miR-3148, hsa-miR-6879-3p, hsa-miR-25-3p, hsa-miR-4316, hsa-miR-6773-3p, hsa-miR-548aw,
hsa-miR-656-3p, hsa-miR-3934-3p, hsa-miR-3658, hsa-miR-19b-1-5p, hsa-miR-1273h-5p, hsa-miR-548o-3p, hsa-miR-1296-3p
